RRH (Homo sapiens): relations recorded in curated interaction databases

RRH interacts with HDAC3 (HPRD) [PMID 16033423]; HDAC4 (HPRD) [PMID 16033423]; NSG2 (IntAct/BioGRID) [PMID 32296183]; TGFBR1 (BIND/HPRD) [PMID 15761153].